Organism: Homo sapiens
Source: miEAA, NPInter mature

microRNAs (47):
hsa-miR-101-3p, hsa-miR-103a-2-5p, hsa-miR-1228-3p, hsa-miR-1229-3p, hsa-miR-1236-3p, hsa-miR-124-3p, hsa-miR-1276, hsa-miR-1293, hsa-miR-1324, hsa-miR-138-2-3p, hsa-miR-147a, hsa-miR-15a-3p, hsa-miR-16-1-3p, hsa-miR-182-3p, hsa-miR-1908-5p, hsa-miR-197-3p, hsa-miR-21-3p, hsa-miR-216a-3p, hsa-miR-219a-2-3p, hsa-miR-29b-2-5p, hsa-miR-31-3p, hsa-miR-3148, hsa-miR-3170, hsa-miR-323b-3p, hsa-miR-331-3p,
hsa-miR-4252, hsa-miR-4303, hsa-miR-454-3p, hsa-miR-501-3p, hsa-miR-506-3p, hsa-miR-541-3p, hsa-miR-548b-3p, hsa-miR-548d-3p, hsa-miR-548g-3p, hsa-miR-548x-3p, hsa-miR-573, hsa-miR-590-3p, hsa-miR-608, hsa-miR-622, hsa-miR-629-3p, hsa-miR-637, hsa-miR-644a, hsa-miR-654-3p, hsa-miR-663a, hsa-miR-744-3p, hsa-miR-876-3p, hsa-miR-939-5p

microRNA set: COTL1
